# abnormal dense body present in nucleolus

Organism: Schizosaccharomyces pombe
Source: PomBase single-locus phenotype annotations

A physical cellular phenotype observed in the vegetative growth phase of the life cycle in which the nucleolus contains one or more spherical structures of great electron density that are not found in wild type cells.

Genes whose perturbation gives this phenotype (2):
- gar2 (nucleolin): gar2::ura4+ (disruption, Not assayed or wild type, microscopy) PMID:9211982
- prp2 (U2 small nuclear RNA auxiliary factor small subunit, U2AF-59): prp2-C387Y (amino_acid_mutation, Not assayed or wild type, microscopy) PMID:10923022

Identifier: FYPO:0003698
Synonyms: abnormal dense body present in nucleolus during vegetative growth
Parent terms: is a abnormal nucleolar morphology
